Set: regulation of G2/M transition of mitotic cell cycle
Species: Homo sapiens
Database: Harmonizome dataset GO Biological Process Annotations 2025
Description: Any process that modulates the rate or extent of progression from G2 phase to M phase of the mitotic cell cycle. (Gene Ontology, GO_0010389)
Link: http://amigo.geneontology.org/amigo/term/GO:0010389
Set type: biological process
Association: gene-biological process associations from curated gene annotations
Measurement: association by literature curation

Genes (38):
- CDK6 (cyclin dependent kinase 6)
- RAD51C (RAD51 paralog C)
- VPS4B (vacuolar protein sorting 4 homolog B)
- PDIK1L (PDLIM1 interacting kinase 1 like)
- WEE1 (WEE1 G2 checkpoint kinase)
- CCNB1 (cyclin B1)
- CDC25B (cell division cycle 25B)
- CENPF (centromere protein F)
- CCND1 (cyclin D1)
- CDK2 (cyclin dependent kinase 2)
- CDK3 (cyclin dependent kinase 3)
- CFH (complement factor H)
- DTL (denticleless E3 ubiquitin protein ligase adapter)
- KCNH5 (potassium voltage-gated channel subfamily H member 5)
- AURKA (aurora kinase A)
- BRD4 (bromodomain containing 4)
- RFPL1 (ret finger protein like 1)
- PHOX2B (paired like homeobox 2B)
- PKMYT1 (protein kinase, membrane associated tyrosine/threonine 1)
- DBF4B (DBF4B-CDC7 kinase regulatory subunit)
- AVEN (apoptosis and caspase activation inhibitor)
- PINX1 (PIN2 (TERF1) interacting telomerase inhibitor 1)
- STK35 (serine/threonine kinase 35)
- KIF14 (kinesin family member 14)
- FBXO5 (F-box protein 5)
- GPR132 (G protein-coupled receptor 132)
- RRM2B (ribonucleotide reductase regulatory TP53 inducible subunit M2B)
- CDK1 (cyclin dependent kinase 1)
- CDC7 (cell division cycle 7)
- STOX1 (storkhead box 1)
- CDK4 (cyclin dependent kinase 4)
- CDC25C (cell division cycle 25C)
- RCC2 (regulator of chromosome condensation 2)
- CDPF1 (cysteine rich DPF motif domain containing 1)
- RAB11A (RAB11A, member RAS oncogene family)
- CDC25A (cell division cycle 25A)
- RRM1 (ribonucleotide reductase catalytic subunit M1)
- RAD51B (RAD51 paralog B)
